# 16227602-Table1

Organism: Homo sapiens
Source: Harmonizome dataset GeneSigDB Published Gene Signatures
Set type: PubMedID
Association: gene-PubMedID associations by PubMedID of publication reporting gene signature
Measurement: association by data aggregation

Genes (28):
- PPIL4 (peptidylprolyl isomerase like 4)
- ATP6V1G1 (ATPase H+ transporting V1 subunit G1)
- HPGD (15-hydroxyprostaglandin dehydrogenase)
- CERS2 (ceramide synthase 2)
- CDH1 (cadherin 1)
- SNRPF (small nuclear ribonucleoprotein polypeptide F)
- CALM2 (calmodulin 2)
- GGCX (gamma-glutamyl carboxylase)
- CHST12 (carbohydrate sulfotransferase 12)
- APEX1 (apurinic/apyrimidinic endodeoxyribonuclease 1)
- CXADR (CXADR cell adhesion molecule)
- SDC1 (syndecan 1)
- ZFP36L2 (ZFP36 like 2 zinc finger CCCH-type)
- CHRAC1 (chromatin accessibility complex subunit 1)
- RAN (RAN, member RAS oncogene family)
- PSMD10 (proteasome 26S subunit, non-ATPase 10)
- SLAMF1 (signaling lymphocytic activation molecule family member 1)
- MAGEF1 (MAGE family member F1)
- CDK9 (cyclin dependent kinase 9)
- CSTB (cystatin B)
- NRAS (NRAS proto-oncogene, GTPase)
- NR2F2 (nuclear receptor subfamily 2 group F member 2)
- CASP7 (caspase 7)
- MAL2 (mal, T cell differentiation protein 2)
- ACTB (actin beta)
- TOR1B (torsin family 1 member B)
- ZFR (zinc finger RNA binding protein)
- ZYX (zyxin)

Study: PMID:16227602
Link: http://genesigdb.org/genesigdb/signaturedetail.jsp?signatureId=16227602-Table1
